# Glutamine glutamate conversion

Organism: Homo sapiens
Source: PANTHER Pathway, Enrichment Map gene sets

Genes (4):
GLUD1 GLUD2 GLUL LGSN

Identifier: P02745
